Organism: Rattus norvegicus
Source: Gene Ontology annotations
Aspect: molecular function
Evidence codes: IBA biological aspect of ancestor; IEA electronic annotation; ISO sequence orthology

Genes annotated directly (1):
- Fggy (FGGY carbohydrate kinase domain containing): enables, IEA; IBA; ISO

GO term: D-ribulokinase activity
Catalysis of the reaction: ATP + D-ribulose = ADP + D-ribulose 5-phosphate.
Identifier: GO:0019150
Parent terms: is a phosphotransferase activity, alcohol group as acceptor; is a carbohydrate kinase activity
